Organism: Mus musculus
Source: Mouse Genome Informatics, Mammalian Phenotype annotations of single-gene genotypes

Genes whose perturbation gives this phenotype (6):
- Lats2 (large tumor suppressor 2): Lats2<tm1Noj>/Lats2<tm1Noj> PMID:17478426
- Lig4 (ligase IV, DNA, ATP-dependent): Lig4<tm1Fwa>/Lig4<tm1Fwa> PMID:10716994
- Pcdhg: Pcdhg<em5Rwb>/Pcdhg<em5Rwb> PMID:31877124; Pcdhg<em41Rwb>/Pcdhg<em41Rwb> PMID:31877124
- Rap1gds1 (RAP1, GTP-GDP dissociation stimulator 1): Rap1gds1<tm1Ytk>/Rap1gds1<tm1Ytk> PMID:10793158
- Rnf7 (ring finger protein 7): Rnf7<Gt(XE423)Byg>/Rnf7<Gt(XE423)Byg> PMID:22118770
- Zfp106 (zinc finger protein 106): Zfp106<tm1a(KOMP)Wtsi>/Zfp106<tm1a(KOMP)Wtsi> PMID:26604141

Phenotype: increased spinal cord apoptosis
increase in the number of cells of the spinal cord undergoing programmed cell death
Identifier: MP:0013182
Parent terms: is a abnormal nervous system physiology; is a increased apoptosis
